Set: truncations
Species: Homo sapiens
Database: Harmonizome dataset GeneRIF Biological Term Annotations
Set type: biological term
Association: gene-biological term associations from literature-supported statements describing functions of genes
Measurement: association by literature curation

Genes (22):
APC, APOA5, APOB, ASPM, BLM, CTNNB1, DISC1, EGFR, ERCC5, ETS1, G6PC2, KRIT1, NEU3, NHEJ1, PRKN, PTCH1, SAA1, SHH, TGFBR2, TP53, VIM, XRCC4
